GAD Gene-Disease Associations
Organism: Homo sapiens
Source: Harmonizome
Gene-disease associations curated from genetic association studies

hypertension; renal disease, end stage: KLK1
  disease cluster belonging to disease group cardiovascular (Genetic Association Database)
atherosclerosis; carotid stenosis; myocardial infarction: IRF5
  disease cluster belonging to disease group cardiovascular (Genetic Association Database)
arthritis, rheumatoid; hypertension: EDN1, IL6, TGFB1
  disease cluster belonging to disease group immune (Genetic Association Database)
breast neoplasms; carcinoma, ductal, breast; invasive ductal breast carcinoma; lymphatic metastasis; mammary neoplasms; neoplasm invasiveness; neoplasm metastasis; neoplasm recurrence, local: VDR
  disease cluster belonging to disease group cancer (Genetic Association Database)
bone necrosis; lupus erythematosus, systemic; osteonecrosis; systemic lupus erythematosus: ABCB1
  disease cluster belonging to disease group unknown (Genetic Association Database)
anaplastic astrocytoma; glioblastoma multiforme: EGFR, PTEN, TP53
  disease cluster belonging to disease group cancer (Genetic Association Database)
neuroectodermal tumors, primitive; supratentorial neoplasms: IDH1
  disease cluster belonging to disease group cancer (Genetic Association Database)
cervical intraepithelial neoplasia grade 3: CYBA, EXO1, FANCA, IRF3, TLR2, XRCC1
  disease cluster belonging to disease group cancer (Genetic Association Database)
pancreatic diseases; pancreatitis; syndrome: PRSS1, SPINK1
  disease cluster belonging to disease group unknown (Genetic Association Database)
breast neoplasms; nausea; vomiting: HTR3B, HTR3C
  disease cluster belonging to disease group cancer (Genetic Association Database)
hypertension; dyslipidemia: ACE, SERPINE1
  disease cluster belonging to disease group cardiovascular (Genetic Association Database)
anemia, sickle cell; pain; sickle cell anemia: CYP2D6
  disease cluster belonging to disease group hematological (Genetic Association Database)
carcinoma, renal cell; gilbert disease; hyperbilirubinemia; kidney neoplasms; renal cell carcinoma: SLCO1B1, UGT1A1
  disease cluster belonging to disease group cancer (Genetic Association Database)
laryngeal neoplasm; laryngeal neoplasms; neoplasm recurrence, local; papilloma; papillomavirus infections; tumor virus infections: HLA-DRB1
  disease cluster belonging to disease group cancer (Genetic Association Database)
dermatomyositis; scleroderma, systemic; systemic scleroderma: HLA-DQA1, HLA-DQB1, HLA-DRB1
  disease cluster belonging to disease group immune (Genetic Association Database)
testosterone; fsh, basal; inhibin b levels; semen parameters: FSHR
  disease cluster belonging to disease group metabolic (Genetic Association Database)
coronary disease; inflammation: CCL5, IL6, MPO, SFTPD, TLR4
  disease cluster belonging to disease group cardiovascular (Genetic Association Database)
dyskinesias, levodopa-induced: OPRM1
  disease cluster belonging to disease group pharmacogenomic (Genetic Association Database)
non-hodgkin lymphoma: MSH2
  A lymphoma that is characterized as any kind of lymphoma except Hodgkin's lymphoma. (Human Disease Ontology, DOID_0060060)
diabetes mellitus type ii; diabetes mellitus, type 2; diabetic nephropathies; diabetic nephropathy; hypercholesterolemia: APOE
  disease cluster belonging to disease group metabolic (Genetic Association Database)
46, xx disorders of sex development; pof - premature ovarian failure; primary ovarian insufficiency: POLG
  disease cluster belonging to disease group unknown (Genetic Association Database)
amyotrophic lateral sclerosis; neurodegenerative diseases: CHMP2B, TARDBP
  disease cluster belonging to disease group neurological (Genetic Association Database)
dna damage, biomarkers of: CYP1A1, CYP2E1, EPHX1, GSTM1, GSTP1, GSTT1
  disease cluster belonging to disease group other (Genetic Association Database)
risperidone-induced extrapyramidal symptoms: DRD3
  disease cluster belonging to disease group neurological (Genetic Association Database)
alcoholic liver diseases; fatty liver; iron overload; liver cirrhosis; liver diseases, alcoholic: HFE
  disease cluster belonging to disease group unknown (Genetic Association Database)
age-related maculopathy.: ABCA4
  disease cluster belonging to disease group vision (Genetic Association Database)
acquired immunodeficiency syndrome; hiv infections; pregnancy complications, infectious; [x]human immunodeficiency virus disease: CCR5, MBL2
  disease cluster belonging to disease group infection (Genetic Association Database)
breast neoplasms; colonic neoplasms; lymphoma; mammary neoplasms; ovarian neoplasm; ovarian neoplasms: BRCA1, BRCA2
  disease cluster belonging to disease group cancer (Genetic Association Database)
cholesterol, hdl; lipoprotein: ADH1B, ADH1C, CETP, HLA-A, LCAT, LPL
  disease cluster belonging to disease group metabolic (Genetic Association Database)
hypertension and left ventricular mass: GNB3
  disease cluster belonging to disease group cardiovascular (Genetic Association Database)
